ampicillin
Homo sapiens, DSigDB

Evidence: ChEMBL activity

Targets (3):
- APEX1 (apurinic/apyrimidinic endodeoxyribonuclease 1): Potency 10000.0 nM
- RECQL (RecQ like helicase): Potency 19952.6 nM
- TEK (TEK receptor tyrosine kinase)
